AIP (Homo sapiens): relations recorded in curated interaction databases

AIP interacts with AGO1 (BioGRID) [PMID 24778252, 33961781]; AHR (IntAct/BioGRID/HPRD) [PMID 9083006, 9111057, 9837941, 10986286, 11013261, 12065584 and 2 more]; AKAP1 (BioGRID) [PMID 34079125]; AMBRA1 (BioGRID) [PMID 37689310]; APOBEC3D (BioGRID) [PMID 33961781]; ARAF (IntAct/BioGRID) [PMID 32707033]; ARNT (BioGRID/HPRD) [PMID 9111057, 11259606]; AURKB (IntAct/BioGRID) [PMID 32707033]; BAP1 (BioGRID) [PMID 35446349]; BCKDK (IntAct/BioGRID) [PMID 32707033]; BCL10 (BioGRID) [PMID 35099607]; BCL6 (BioGRID) [PMID 31042473]; BIRC5 (BioGRID) [PMID 19366855]; BLK (IntAct/BioGRID) [PMID 32707033]; BRD4 (BioGRID) [PMID 32416067]; BTG3 (IntAct) [PMID 35914814]; CCDC120 (IntAct/BioGRID) [PMID 28514442, 33961781]; CCDC6 (BioGRID) [PMID 19366855, 32062451, 35384245]; CCNF (BioGRID) [PMID 36114006]; CDC37 (IntAct/BioGRID) [PMID 25036637]; CDK13 (IntAct/BioGRID) [PMID 32707033]; CDK9 (IntAct/BioGRID) [PMID 23455922, 26186194, 28514442, 32707033, 33961781]; CFTR (IntAct) [PMID 31324722, 36012204]; CIAO1 (BioGRID) [PMID 37689310]; CLEC7A (BioGRID) [PMID 21988832].
AIP interacts with CLK3 (IntAct/BioGRID) [PMID 32707033]; CRIPTO (IntAct/BioGRID) [PMID 26186194, 28514442, 33961781]; CSNK2A1 (IntAct/BioGRID/HPRD) [PMID 12361709, 22113938, 35271311]; DCAF11 (BioGRID) [PMID 37689310]; DCAF12 (BioGRID) [PMID 37689310]; DCAF4 (BioGRID) [PMID 37689310]; DCAF6 (BioGRID) [PMID 37689310]; DDR1 (IntAct/BioGRID) [PMID 35384245]; DET1 (BioGRID) [PMID 37689310]; DNAAF2 (IntAct/BioGRID) [PMID 25036637]; DNAJB3 (BioGRID) [PMID 33961781]; DNAJB5 (BioGRID) [PMID 33957083]; DUSP16 (BioGRID) [PMID 27432908]; DUSP2 (BioGRID) [PMID 27432908]; DYNC1I1 (BioGRID) [PMID 28718761]; DYNC1I2 (BioGRID) [PMID 28718761]; DYRK4 (IntAct/BioGRID) [PMID 32707033]; EGFR (IntAct/BioGRID) [PMID 20029029, 31980649]; EGLN3 (BioGRID) [PMID 26972000]; EIF2S3 (BioGRID) [PMID 22863883]; EPHA8 (IntAct/BioGRID) [PMID 35384245]; EPHB6 (IntAct/BioGRID) [PMID 35384245]; EPM2A (BioGRID) [PMID 28675297]; ERBB2 (IntAct/BioGRID) [PMID 31980649]; ERCC8 (BioGRID) [PMID 37689310].
AIP interacts with FAM120C (BioGRID) [PMID 29395067]; FAS (BioGRID) [PMID 34917906]; FBXO11 (BioGRID) [PMID 31042473]; FBXW5 (BioGRID) [PMID 37689310]; FER (IntAct/BioGRID) [PMID 32707033]; FGFR3 (IntAct/BioGRID) [PMID 35384245]; FGFR4 (IntAct/BioGRID) [PMID 35384245]; FGR (IntAct/BioGRID) [PMID 32707033]; FLT4 (IntAct/BioGRID) [PMID 35384245]; FOXC1 (BioGRID) [PMID 34551306]; FYN (IntAct/BioGRID) [PMID 32707033]; GCA (BioGRID) [PMID 35831314]; GDI2 (BioGRID) [PMID 22939629]; GLE1 (BioGRID) [PMID 29395067]; GNA13 (BioGRID) [PMID 19390533]; GNAQ (BioGRID) [PMID 19390533]; GNB2 (BioGRID) [PMID 37689310]; GRK6 (IntAct/BioGRID) [PMID 32707033]; HIF1AN (BioGRID) [PMID 26972000]; HLA-A (IntAct) [PMID 34591642]; HNF4A (BIND) [PMID 14988562]; HROB (BioGRID) [PMID 32528060]; HSP90AA1 (IntAct/BioGRID/HPRD) [PMID 9111057, 11013261, 19375531, 20661446, 21170051, 25036637]; HSP90AB1 (IntAct/DIP/BioGRID) [PMID 19375531, 21170051, 25036637, 28634279]; HSPA9 (BioGRID) [PMID 22863883].
AIP interacts with HTR6 (IntAct/BioGRID) [PMID 28298427]; HUNK (IntAct) [PMID 35914814]; IKBKG (IntAct/BioGRID) [PMID 20211142]; ILK (IntAct/BioGRID) [PMID 32707033]; INSRR (IntAct/BioGRID) [PMID 35384245]; IRAK1 (IntAct/BioGRID) [PMID 32707033]; IRF7 (IntAct/BioGRID) [PMID 21903422]; KHDC1 (BioGRID) [PMID 33961781]; LAMP1 (BioGRID) [PMID 22863883]; LCK (BioGRID) [PMID 34079125]; LCOR (IntAct) [PMID 35914814]; LIMK1 (BioGRID) [PMID 36736316]; LIMK2 (BioGRID) [PMID 36736316]; LTK (IntAct/BioGRID) [PMID 35384245]; MAP2K7 (IntAct/BioGRID) [PMID 32707033]; MAX (IntAct) [PMID 20195357]; MFN2 (BioGRID) [PMID 32877691]; MKS1 (IntAct/BioGRID) [PMID 26638075]; NADSYN1 (IntAct/BioGRID) [PMID 25036637]; NBEAL2 (IntAct) [PMID 29187380]; NBR1 (BioGRID) [PMID 33545068]; NEK8 (IntAct/BioGRID) [PMID 26638075]; NEU4 (IntAct/BioGRID) [PMID 28514442, 33961781]; NMRAL1 (BioGRID) [PMID 31796584]; NPHP4 (IntAct/BioGRID) [PMID 26638075].
AIP interacts with NPM1 (BioGRID) [PMID 34079125]; NR3C2 (BioGRID) [PMID 20661446]; NTRK1 (IntAct/BioGRID) [PMID 35384245]; NTRK2 (IntAct/BioGRID) [PMID 35384245]; OFD1 (IntAct/BioGRID) [PMID 26638075]; PCM1 (BioGRID) [PMID 19366855, 32062451, 35384245]; PDE2A (IntAct) [PMID 17329248]; PDE3A (BioGRID) [PMID 33961781]; PDE4A (HPRD) [PMID 12810716]; PDE7A (BioGRID) [PMID 33961781]; PDK4 (IntAct/BioGRID) [PMID 32707033]; PHLPP1 (IntAct/BioGRID) [PMID 27880917]; PKN3 (IntAct/BioGRID) [PMID 32707033]; PLEKHA4 (BioGRID) [PMID 31091453]; PLK3 (IntAct/BioGRID) [PMID 32707033]; POC1B (BioGRID) [PMID 37689310]; PPA1 (BioGRID) [PMID 26344197]; PPA2 (BioGRID) [PMID 26344197]; PPARA (BioGRID/HPRD) [PMID 12482853]; PPP6R2 (IntAct/BioGRID) [PMID 24255178]; PRAMEF10 (IntAct/BioGRID) [PMID 28514442, 33961781]; PRAMEF17 (IntAct/BioGRID) [PMID 28514442, 33961781]; PREP (BioGRID) [PMID 26344197]; PRKACG (IntAct/BioGRID) [PMID 32707033]; PRKN (BioGRID) [PMID 35256949, 35987950].
AIP interacts with PRKX (IntAct/BioGRID) [PMID 32707033]; PSKH1 (IntAct/BioGRID) [PMID 32707033]; PSKH2 (IntAct/BioGRID) [PMID 32707033]; PTGES3 (IntAct/BioGRID/HPRD) [PMID 11013261, 11259606, 20661446, 25036637, 33961781]; PTPN1 (BioGRID) [PMID 27432908]; PTPN11 (IntAct) [PMID 35384245]; PTPN18 (IntAct/BioGRID) [PMID 27880917, 28675297]; RAB24 (BioGRID) [PMID 33961781]; RAF1 (IntAct/BioGRID) [PMID 32707033, 36244648]; RARA (BioGRID) [PMID 34079125]; RECQL4 (BioGRID) [PMID 29229926]; RET (IntAct/BioGRID) [PMID 19366855, 32062451, 35384245]; RIPOR3 (BioGRID) [PMID 33961781]; RLN2 (BioGRID) [PMID 33961781]; SAMHD1 (BioGRID) [PMID 33961781]; SGK2 (IntAct/BioGRID) [PMID 32707033]; SGK3 (IntAct/BioGRID) [PMID 32707033]; SHFL (BioGRID) [PMID 33961781]; SIM2 (IntAct) [PMID 25036637]; SLC39A7 (BioGRID) [PMID 33961781]; SNRNP40 (BioGRID) [PMID 37689310]; SRC (IntAct/BioGRID) [PMID 32707033]; STIP1 (IntAct/DIP/BioGRID) [PMID 21170051]; STYXL1 (BioGRID) [PMID 28675297]; SUGT1 (IntAct/BioGRID) [PMID 25036637].
AIP interacts with SWSAP1 (IntAct) [PMID 31665741]; SYCN (BioGRID) [PMID 33961781]; SYMPK (BioGRID) [PMID 29395067]; TAF1 (BIND) [PMID 12808131]; TAOK2 (IntAct/BioGRID) [PMID 32707033]; TAX1BP1 (BioGRID) [PMID 33545068]; TGOLN2 (BioGRID) [PMID 35696571]; TLE2 (BioGRID) [PMID 37689310]; TNNI3K (IntAct/BioGRID/HPRD) [PMID 12721663]; TOMM20 (HPRD) [PMID 14557246]; TRIM67 (BioGRID) [PMID 36215168]; TSSK1B (IntAct/BioGRID) [PMID 32707033]; TSSK6 (IntAct/BioGRID) [PMID 32707033]; TTC9C (BioGRID) [PMID 35831314]; UCHL1 (BioGRID) [PMID 31042473]; ULK3 (IntAct/BioGRID) [PMID 26186194, 28514442, 32707033, 33961781]; URI1 (IntAct) [PMID 25036637]; USP19 (IntAct/BioGRID) [PMID 25036637]; VCP (BioGRID) [PMID 29540532]; WDR53 (BioGRID) [PMID 37689310]; WDTC1 (BioGRID) [PMID 37689310]; WIPI2 (IntAct) [PMID 20562859]; WSB2 (BioGRID) [PMID 37689310]; YES1 (IntAct/BioGRID) [PMID 28514442]; ZRANB1 (BioGRID) [PMID 33853758].